Gene set: Ost-alpha/Ost-beta complex
Species: Homo sapiens
Database: Enrichr library Jensen COMPARTMENTS
Set type: proteins located in a subcellular compartment
Resource: http://compartments.jensenlab.org/

Genes (28):
- ABCB11 (ATP binding cassette subfamily B member 11)
- ABCB4 (ATP binding cassette subfamily B member 4)
- ABCC3 (ATP binding cassette subfamily C member 3)
- ABCC5 (ATP binding cassette subfamily C member 5)
- CES1 (carboxylesterase 1)
- CYP27A1 (cytochrome P450 family 27 subfamily A member 1)
- CYP7A1 (cytochrome P450 family 7 subfamily A member 1)
- DDX53 (DEAD-box helicase 53)
- F5H8K0
- FABP6 (fatty acid binding protein 6)
- FGF19 (fibroblast growth factor 19)
- HMGCR (3-hydroxy-3-methylglutaryl-CoA reductase)
- NR0B2 (nuclear receptor subfamily 0 group B member 2)
- NR1H4 (nuclear receptor subfamily 1 group H member 4)
- NR1I2 (nuclear receptor subfamily 1 group I member 2)
- NR1I3 (nuclear receptor subfamily 1 group I member 3)
- NR5A2 (nuclear receptor subfamily 5 group A member 2)
- SLC10A1 (solute carrier family 10 member 1)
- SLC10A2 (solute carrier family 10 member 2)
- SLC51A (solute carrier family 51 member A)
- SLC51B (SLC51 subunit beta)
- SLCO1A2 (solute carrier organic anion transporter family member 1A2)
- SLCO1B1 (solute carrier organic anion transporter family member 1B1)
- SLCO1B3 (solute carrier organic anion transporter family member 1B3)
- SULT2A1 (sulfotransferase family 2A member 1)
- UGT1A1 (UDP glucuronosyltransferase family 1 member A1)
- UGT1A6 (UDP glucuronosyltransferase family 1 member A6)
- UGT2B4 (UDP glucuronosyltransferase family 2 member B4)
